Organism: Homo sapiens
Source: Enrichr library Jensen DISEASES
Set type: genes associated with a disease
Resource: http://diseases.jensenlab.org/

Genes (14):
A2ML1, CSRNP3, DSP, JUP, KRT74, MAP2K1, MAP2K2, MPZL1, NF1, PTPN11, RASA1, RASA2, SHOC2, SPRED1

Gene list: LEOPARD syndrome
